# NO-711

Organism: Homo sapiens
Source: Probes & Drugs

Targets (15):
- CYP2D6 (cytochrome P450 family 2 subfamily D member 6 (gene/pseudogene)): biochemical pActivity 8.2
- ALOX12 (arachidonate 12-lipoxygenase, 12S type): biochemical pActivity 5.2
- PMP22 (peripheral myelin protein 22): biochemical pActivity 5.42
- MAPK1 (mitogen-activated protein kinase 1): biochemical pActivity 6.8
- CHRM1 (cholinergic receptor muscarinic 1): biochemical pActivity 4.6
- CYP2C9 (cytochrome P450 family 2 subfamily C member 9): biochemical pActivity 4.5
- KMT2A (lysine methyltransferase 2A): biochemical pActivity 7.95
- CYP2C19 (cytochrome P450 family 2 subfamily C member 19): biochemical pActivity 5.0
- KDM4E (lysine demethylase 4E): biochemical pActivity 4.4
- CYP1A2 (cytochrome P450 family 1 subfamily A member 2): biochemical pActivity 4.4
- SLC6A1 (solute carrier family 6 member 1): inhibitor; biochemical pActivity 7.4; cellular pActivity 7.12
- LEF: biochemical pActivity 4.55
- LMNA (lamin A/C): biochemical pActivity 5.25
- ALDH1A1 (aldehyde dehydrogenase 1 family member A1): biochemical pActivity 4.85
- BLM (BLM RecQ like helicase): biochemical pActivity 7.55
